Organism: Caenorhabditis elegans
Source: WormBase anatomy annotations

Genes expressed here (5):
- egl-18 (Putative transcription factor egl-18): WBPaper00004833
- elt-6 (Transcription factor elt-6): WBPaper00040986; WBPaper00004833
- hcp-3 (Histone H3-like centromeric protein hcp-3): uncertain, WBPaper00005281
- hlh-2 (Helix-loop-helix protein hlh-2): WBPaper00002826
- nhr-2 (Nuclear hormone receptor family member nhr-2): uncertain, WBPaper00002779

Genes expressed here: WBPaper00040986 (27):
C25D7.10, cdc-5L, ceh-21, ceh-41, ceh-43, dhhc-10, die-1, dpl-1, eef-1A.1, egl-5, fkh-4, lin-13, lin-26, madf-10, mir-61, nfyb-1, nhr-171, nhr-25, nhr-49, pbrm-1, R144.3, rbm-26, saeg-2, sdz-28, sma-9,
swsn-7, T22C8.3

Structure: ABarppapa
embryonic cell
Identifier: WBbt:0006529
Parent terms: is a embryonic cell
